Organism: Homo sapiens
Source: DisGeNET, curated associations
Class: Disease or Syndrome

Associated genes (135):
- CLU (clusterin): score 0.31; CTD; 1 papers
- ACP3 (acid phosphatase 3): score 0.30; CTD; 1 papers
- ADCY7 (adenylate cyclase 7): score 0.30; CTD; 1 papers
- ALOX12 (arachidonate 12-lipoxygenase, 12S type): score 0.30; CTD; 1 papers
- AQP9 (aquaporin 9): score 0.30; CTD; 1 papers
- AREG (amphiregulin): score 0.30; CTD; 1 papers
- RERE (arginine-glutamic acid dipeptide repeats): score 0.30; CTD; 1 papers
- BTG1 (BTG anti-proliferation factor 1): score 0.30; CTD; 1 papers
- C8B (complement C8 beta chain): score 0.30; CTD; 1 papers
- CALD1 (caldesmon 1): score 0.30; CTD; 1 papers
- CD8B (CD8 subunit beta): score 0.30; CTD; 1 papers
- CD14 (CD14 molecule): score 0.30; CTD; 1 papers
- CREM (cAMP responsive element modulator): score 0.30; CTD; 1 papers
- CTLA4 (cytotoxic T-lymphocyte associated protein 4): score 0.30; CTD; 1 papers
- DAPK1 (death associated protein kinase 1): score 0.30; CTD; 1 papers
- GADD45A (growth arrest and DNA damage inducible alpha): score 0.30; CTD; 1 papers
- DDIT3 (DNA damage inducible transcript 3): score 0.30; CTD; 1 papers
- HBEGF (heparin binding EGF like growth factor): score 0.30; CTD; 1 papers
- DUSP1 (dual specificity phosphatase 1): score 0.30; CTD; 1 papers
- DUSP2 (dual specificity phosphatase 2): score 0.30; CTD; 1 papers
- DUSP4 (dual specificity phosphatase 4): score 0.30; CTD; 1 papers
- EGF (epidermal growth factor): score 0.30; CTD; 1 papers
- EGR1 (early growth response 1): score 0.30; CTD; 1 papers
- ELF2 (E74 like ETS transcription factor 2): score 0.30; CTD; 1 papers
- CTTN (cortactin): score 0.30; CTD; 1 papers
- ETV6 (ETS variant transcription factor 6): score 0.30; CTD; 1 papers
- FCGR1A (Fc gamma receptor Ia): score 0.30; CTD; 1 papers
- FOS (Fos proto-oncogene, AP-1 transcription factor subunit): score 0.30; CTD; 1 papers
- FOSB (FosB proto-oncogene, AP-1 transcription factor subunit): score 0.30; CTD; 1 papers
- FOSL2 (FOS like 2, AP-1 transcription factor subunit): score 0.30; CTD; 1 papers
- GMPR (guanosine monophosphate reductase): score 0.30; CTD; 1 papers
- GNG11 (G protein subunit gamma 11): score 0.30; CTD; 1 papers
- GP1BB (glycoprotein Ib platelet subunit beta): score 0.30; CTD; 1 papers
- CXCL1 (C-X-C motif chemokine ligand 1): score 0.30; CTD; 1 papers
- H2AC8 (H2A clustered histone 8): score 0.30; CTD; 1 papers
- NRG1 (neuregulin 1): score 0.30; CTD; 1 papers
- HLA-DRB1 (major histocompatibility complex, class II, DR beta 1): score 0.30; ORPHANET; 1 papers
- HSPA6 (heat shock protein family A (Hsp70) member 6): score 0.30; CTD; 1 papers
- IGF1R (insulin like growth factor 1 receptor): score 0.30; CTD; 1 papers
- IL1RN (interleukin 1 receptor antagonist): score 0.30; CTD; 1 papers
- IL6 (interleukin 6): score 0.30; ORPHANET; 0 papers
- CXCR2 (C-X-C motif chemokine receptor 2): score 0.30; CTD; 1 papers
- ITGA2B (integrin subunit alpha 2b): score 0.30; CTD; 1 papers
- ITGB5 (integrin subunit beta 5): score 0.30; CTD; 1 papers
- JUN (Jun proto-oncogene, AP-1 transcription factor subunit): score 0.30; CTD; 1 papers
- KCNJ15 (potassium inwardly rectifying channel subfamily J member 15): score 0.30; CTD; 1 papers
- KRAS (KRas proto-oncogene, GTPase): score 0.30; CTD; 1 papers
- LPP (LIM domain containing preferred translocation partner in lipoma): score 0.30; CTD; 1 papers
- SMAD3 (SMAD family member 3): score 0.30; CTD; 1 papers
- MAP2 (microtubule associated protein 2): score 0.30; CTD; 1 papers
- MIF (macrophage migration inhibitory factor): score 0.30; ORPHANET; 0 papers
- MSN (moesin): score 0.30; CTD; 1 papers
- NR4A2 (nuclear receptor subfamily 4 group A member 2): score 0.30; CTD; 1 papers
- OLR1 (oxidized low density lipoprotein receptor 1): score 0.30; CTD; 1 papers
- OSM (oncostatin M): score 0.30; CTD; 1 papers
- PER1 (period circadian regulator 1): score 0.30; CTD; 1 papers
- PGM5 (phosphoglucomutase 5): score 0.30; CTD; 1 papers
- PLAUR (plasminogen activator, urokinase receptor): score 0.30; CTD; 1 papers
- PLOD2 (procollagen-lysine,2-oxoglutarate 5-dioxygenase 2): score 0.30; CTD; 1 papers
- MAPK1 (mitogen-activated protein kinase 1): score 0.30; CTD; 1 papers
- PROS1 (protein S): score 0.30; CTD; 1 papers
- SLC2A3 (solute carrier family 2 member 3): score 0.30; CTD; 1 papers
- SLC11A1 (solute carrier family 11 member 1): score 0.30; CTD; 1 papers
- STAT3 (signal transducer and activator of transcription 3): score 0.30; CTD; 1 papers
- STIM1 (stromal interaction molecule 1): score 0.30; CTD; 1 papers
- TCF7L2 (transcription factor 7 like 2): score 0.30; CTD; 1 papers
- TFDP1 (transcription factor Dp-1): score 0.30; CTD; 1 papers
- TFPI (tissue factor pathway inhibitor): score 0.30; CTD; 1 papers
- THBS1 (thrombospondin 1): score 0.30; CTD; 1 papers
- TNFAIP6 (TNF alpha induced protein 6): score 0.30; CTD; 1 papers
- TUBB2A (tubulin beta 2A class IIa): score 0.30; CTD; 1 papers
- UBE2E1 (ubiquitin conjugating enzyme E2 E1): score 0.30; CTD; 1 papers
- RNF103 (ring finger protein 103): score 0.30; CTD; 1 papers
- CXCR4 (C-X-C motif chemokine receptor 4): score 0.30; CTD; 2 papers
- NR4A3 (nuclear receptor subfamily 4 group A member 3): score 0.30; CTD; 1 papers
- DYSF (dysferlin): score 0.30; CTD; 1 papers
- H2BC8 (H2B clustered histone 8): score 0.30; CTD; 1 papers
- MAD1L1 (mitotic arrest deficient 1 like 1): score 0.30; CTD; 1 papers
- TNFRSF10C (TNF receptor superfamily member 10c): score 0.30; CTD; 1 papers
- CD83 (CD83 molecule): score 0.30; CTD; 1 papers
- KLF4 (KLF transcription factor 4): score 0.30; CTD; 1 papers
- B4GALT5 (beta-1,4-galactosyltransferase 5): score 0.30; CTD; 1 papers
- PCYT1B (phosphate cytidylyltransferase 1B, choline): score 0.30; CTD; 1 papers
- UBE3C (ubiquitin protein ligase E3C): score 0.30; CTD; 1 papers
- MTSS1 (MTSS I-BAR domain containing 1): score 0.30; CTD; 1 papers
- FCHSD2 (FCH and double SH3 domains 2): score 0.30; CTD; 1 papers
- RHOBTB1 (Rho related BTB domain containing 1): score 0.30; CTD; 1 papers
- PLK2 (polo like kinase 2): score 0.30; CTD; 1 papers
- WASF3 (WASP family member 3): score 0.30; CTD; 1 papers
- FAXDC2 (fatty acid hydroxylase domain containing 2): score 0.30; CTD; 1 papers
- BTG3 (BTG anti-proliferation factor 3): score 0.30; CTD; 1 papers
- PACSIN2 (protein kinase C and casein kinase substrate in neurons 2): score 0.30; CTD; 1 papers
- R3HDM2 (R3H domain containing 2): score 0.30; CTD; 1 papers
- TNIK (TRAF2 and NCK interacting kinase): score 0.30; CTD; 1 papers
- BLTP3B (bridge-like lipid transfer protein family member 3B): score 0.30; CTD; 1 papers
- AVL9 (AVL9 cell migration associated): score 0.30; CTD; 1 papers
- TTLL5 (tubulin tyrosine ligase like 5): score 0.30; CTD; 1 papers
- STAB1 (stabilin 1): score 0.30; CTD; 1 papers
- KAT6B (lysine acetyltransferase 6B): score 0.30; CTD; 1 papers
- MAFF (MAF bZIP transcription factor F): score 0.30; CTD; 1 papers
- TNFAIP8 (TNF alpha induced protein 8): score 0.30; CTD; 1 papers
- SIPA1L1 (signal induced proliferation associated 1 like 1): score 0.30; CTD; 1 papers
- FOXP1 (forkhead box P1): score 0.30; CTD; 1 papers
- ASAP1 (ArfGAP with SH3 domain, ankyrin repeat and PH domain 1): score 0.30; CTD; 1 papers
- MEX3C (mex-3 RNA binding family member C): score 0.30; CTD; 1 papers
- MS4A4A (membrane spanning 4-domains A4A): score 0.30; CTD; 1 papers
- WWOX (WW domain containing oxidoreductase): score 0.30; CTD; 1 papers
- RBM47 (RNA binding motif protein 47): score 0.30; CTD; 1 papers
- FAM20A (FAM20A golgi associated secretory pathway pseudokinase): score 0.30; CTD; 1 papers
- ETNK1 (ethanolamine kinase 1): score 0.30; CTD; 1 papers
- ZFAND3 (zinc finger AN1-type containing 3): score 0.30; CTD; 1 papers
- HERPUD2 (HERPUD family member 2): score 0.30; CTD; 1 papers
- NDEL1 (nudE neurodevelopment protein 1 like 1): score 0.30; CTD; 1 papers
- SH3BGRL2 (SH3 domain binding glutamate rich protein like 2): score 0.30; CTD; 1 papers
- AKAP19 (A-kinase anchoring protein 19): score 0.30; CTD; 1 papers
- MAML2 (mastermind like transcriptional coactivator 2): score 0.30; CTD; 1 papers
- ACRBP (acrosin binding protein): score 0.30; CTD; 1 papers
- AOPEP (aminopeptidase O (putative)): score 0.30; CTD; 1 papers
- MIR22HG (MIR22 host gene): score 0.30; CTD; 1 papers
- SLC22A16 (solute carrier family 22 member 16): score 0.30; CTD; 1 papers
- ANKRD9 (ankyrin repeat domain 9): score 0.30; CTD; 1 papers
- BEND2 (BEN domain containing 2): score 0.30; CTD; 1 papers
- LACC1 (laccase domain multifunctional purine nucleosidase 1): score 0.30; ORPHANET; 1 papers
- CMTM2 (CKLF like MARVEL transmembrane domain containing 2): score 0.30; CTD; 1 papers
- SIK1 (salt inducible kinase 1): score 0.30; CTD; 1 papers
- RASGEF1B (RasGEF domain family member 1B): score 0.30; CTD; 1 papers
- CAMSAP1 (calmodulin regulated spectrin associated protein 1): score 0.30; CTD; 1 papers
- ZFC3H1 (zinc finger C3H1-type containing): score 0.30; CTD; 1 papers
- APOBEC3A (apolipoprotein B mRNA editing enzyme catalytic subunit 3A): score 0.30; CTD; 1 papers
- C9orf72 (C9orf72-SMCR8 complex subunit): score 0.30; CTD; 1 papers
- JMJD1C (jumonji domain containing 1C): score 0.30; CTD; 1 papers
- NEAT1 (nuclear paraspeckle assembly transcript 1): score 0.30; CTD; 1 papers
- TREML1 (triggering receptor expressed on myeloid cells like 1): score 0.30; CTD; 1 papers
- LILRA5 (leukocyte immunoglobulin like receptor A5): score 0.30; CTD; 1 papers
- MYZAP (myocardial zonula adherens protein): score 0.30; CTD; 1 papers

Disease: Juvenile-Onset Still Disease
UMLS: C0087031
